Organism: Homo sapiens
Source: Enrichr library HuBMAP ASCTplusB augmented 2022
Set type: marker genes of a cell type
Resource: https://hubmapconsortium.github.io/ccf-asct-reporter/

Genes (100):
- PDZRN3 (PDZ domain containing ring finger 3)
- TMPRSS2 (transmembrane serine protease 2)
- TRPV6 (transient receptor potential cation channel subfamily V member 6)
- HLA-DRA (major histocompatibility complex, class II, DR alpha)
- ZBTB16 (zinc finger and BTB domain containing 16)
- SFTPA2 (surfactant protein A2)
- MPEG1 (macrophage expressed 1)
- JAML (junction adhesion molecule like)
- CLEC14A (C-type lectin domain containing 14A)
- SHISA6 (shisa family member 6)
- OACYLP (O-acyltransferase like, pseudogene)
- GREB1 (growth regulating estrogen receptor binding 1)
- NUDT10 (nudix hydrolase 10)
- AR (androgen receptor)
- TPSB2 (tryptase beta 2)
- IGHG2 (immunoglobulin heavy constant gamma 2 (G2m marker))
- CUX2 (cut like homeobox 2)
- HMGCS2 (3-hydroxy-3-methylglutaryl-CoA synthase 2)
- SFRP2 (secreted frizzled related protein 2)
- C1QA (complement C1q A chain)
- LTF (lactotransferrin)
- CHRM1 (cholinergic receptor muscarinic 1)
- SLC44A4 (solute carrier family 44 member 4)
- IGHG1 (immunoglobulin heavy constant gamma 1 (G1m marker))
- SRD5A2 (steroid 5 alpha-reductase 2)
- HEPH (hephaestin)
- KLK2 (kallikrein related peptidase 2)
- KLK4 (kallikrein related peptidase 4)
- CPA3 (carboxypeptidase A3)
- ACSM1 (acyl-CoA synthetase medium chain family member 1)
- GIMAP4 (GTPase, IMAP family member 4)
- RORC (RAR related orphan receptor C)
- ITGA8 (integrin subunit alpha 8)
- TRPM8 (transient receptor potential cation channel subfamily M member 8)
- LRRC32 (leucine rich repeat containing 32)
- MYOCD (myocardin)
- RASL12 (RAS like family 12)
- CD48 (CD48 molecule)
- ACP3 (acid phosphatase 3)
- OR7E47P (olfactory receptor family 7 subfamily E member 47 pseudogene)
- SPARCL1 (SPARC like 1)
- HPN (hepsin)
- KCND3 (potassium voltage-gated channel subfamily D member 3)
- PLA2G5 (phospholipase A2 group V)
- KCNN2 (potassium calcium-activated channel subfamily N member 2)
- RAB6C (RAB6C, member RAS oncogene family)
- VIPR1 (vasoactive intestinal peptide receptor 1)
- FOLH1 (folate hydrolase 1)
- PDZRN4 (PDZ domain containing ring finger 4)
- TYROBP (transmembrane immune signaling adaptor TYROBP)
- TRGC1 (T cell receptor gamma constant 1)
- MAF (MAF bZIP transcription factor)
- NKX3-1 (NK3 homeobox 1)
- PEBP4 (phosphatidylethanolamine binding protein 4)
- RAB6C-AS1 (RAB6C antisense RNA 1)
- VSIG4 (V-set and immunoglobulin domain containing 4)
- PLN (phospholamban)
- MS4A4A (membrane spanning 4-domains A4A)
- SERPINA3 (serpin family A member 3)
- AZGP1P1 (AZGP1 pseudogene 1)
- DES (desmin)
- RAMP3 (receptor activity modifying protein 3)
- AZGP1 (alpha-2-glycoprotein 1, zinc-binding)
- PLVAP (plasmalemma vesicle associated protein)
- PGR (progesterone receptor)
- CCL14 (C-C motif chemokine ligand 14)
- IGHA1 (immunoglobulin heavy constant alpha 1)
- SELP (selectin P)
- CLEC10A (C-type lectin domain containing 10A)
- HGD (homogentisate 1,2-dioxygenase)
- MSMB (microseminoprotein beta)
- GP2 (glycoprotein 2)
- GIMAP8 (GTPase, IMAP family member 8)
- C7 (complement C7)
- VWF (von Willebrand factor)
- KLK3 (kallikrein related peptidase 3)
- SERPINB11 (serpin family B member 11)
- FMO2 (flavin containing dimethylaniline monoxygenase 2)
- CHRNA2 (cholinergic receptor nicotinic alpha 2 subunit)
- CD2 (CD2 molecule)
- C1QB (complement C1q B chain)
- ACKR1 (atypical chemokine receptor 1 (Duffy blood group))
- C1QC (complement C1q C chain)
- PGC (progastricsin)
- ECRG4 (ECRG4 augurin precursor)
- TPSAB1 (tryptase alpha/beta 1)
- GIMAP5 (GTPase, IMAP family member 5)
- HPSE2 (heparanase 2 (inactive))
- GIMAP7 (GTPase, IMAP family member 7)
- RANBP3L (RAN binding protein 3 like)
- RNASE6 (ribonuclease A family member 6)
- PAGE4 (PAGE family member 4)
- LCP2 (lymphocyte cytosolic protein 2)
- HMGN2P46 (high mobility group nucleosomal binding domain 2 pseudogene 46)
- LMAN1L (lectin, mannose binding 1 like)
- MYH11 (myosin heavy chain 11)
- CPXM2 (carboxypeptidase X, M14 family member 2)
- BCAS1 (brain enriched myelin associated protein 1)
- A2M (alpha-2-macroglobulin)
- MYBPC1 (myosin binding protein C1)

Gene set: Luminal Cell Of Prostate epithelium - Prostate Gland
